adult olfactory receptor neuron Ir75d ac2
Drosophila melanogaster, Alliance of Genome Resources curated wild-type expression

Olfactory receptor neuron Ir75d with its sensory dendrite in an antennal coeloconic sensillum ac2 (Silbering et al., 2011). It responds strongly to changes in humidity (Yao et al., 2005).

Identifier: FBbt:00110014
Synonyms: ionotropic receptor neuron Ir75d ac2; Ir75d ac2; ORN ac2Z; ORN Ir75d ac2
Parent terms: is a hygrosensory neuron; is a adult olfactory receptor neuron Ir75d

Genes expressed here (1):
- Ir75d (Ionotropic receptor 75d): (adult stage, in situ reporter) PMID:21940430
